GO term: GTP 3',8'-cyclase activity
Species: Xenopus tropicalis
Database: Gene Ontology annotations
Description: Catalysis of the reaction: GTP=(8S)-3',8-cyclo-7,8-dihydroguanosine 5'-triphosphate.
Identifier: GO:0061798
Parent terms: is a carbon-carbon lyase activity
Aspect: molecular function
Evidence codes: IBA biological aspect of ancestor; IEA electronic annotation

Genes annotated directly (1):
- mocs1 (molybdenum cofactor synthesis 1): enables, IEA; IBA
